Organism: Homo sapiens
Source: KEA3, GTEx.coexp library
Content: genes co-expressed with the kinase across GTEx samples

Co-expressed genes (300):
TMEM102, SDR42E1, SDC1, EPN3, EVPLL, CYP2R1, RREB1, INAVA, KLC3, TFAP2C, SLC39A2, TRIM16, RAET1E, SFN, CAPNS2, ST14, RIPK4, APH1A, OVOL2, RBBP8NL, TMEM254, LINC00958, PLEKHN1, ZNF57, SOX15,
OR7E91P, NBEAL2, TMPRSS13, FAM110A, PGLYRP4, DHRS1, SH3GL1, IGSF3, GIPC1, RAB38, ZNF750, RAB11FIP1, DSC3, F11R, PKP3, SDR9C7, ESRP1, GLTP, LAMB3, RAB25, EPHA1, RNF43, IL36R, REEP4, TMEM40,
RDH12, TUFT1, PLD1, CARD14, TP63, SCEL, EPHX3, C15orf62, SDR16C5, KLK11, OVOL1, PIGN, SACK1F, PGAP2, S100A14, ALDH3B2, N4BP1, GRHL3, DEGS2, GJB5, IL18, MROH6, APRT, PRRG2, DAPL1,
CALML3, ZDHHC3, CDC42BPG, GALNT1, EPS8L1, CDS1, UBAC2, SH3BP1, TMEM154, MST1R, TMEM184A, HES2, PRRG4, GPR87, ZBTB7B, SCAMP2, PPL, CBLC, ZDHHC5, SDCBP2, ZNF440, GID8, EPHB3, SACK1G, LYPD3,
SERPINB5, TMEM45B, TRIM29, PKP1, DSP, TEN1, IRF6, STAP2, C1orf116, ZDHHC13, AMMECR1, TMEM238, IPPK, SGPP2, TFAP2A, CORO2A, RPS6KB2, LINC02178, AQP3, NECTIN1, CLCA2, PPP1R13L, C6orf132, MYO5B, VDR,
SH2D3A, ENDOU, LTB4R2, TM9SF4, KLF3, CHMP4C, TET3, OSBPL2, IVL, VAMP8, ARF6, ABHD17C, CXADR, NIPAL1, CD164L2, PTBP3, KDF1, DGKA, RNF225, S100A16, VPS4B, RAB27B, TPRXL, TPRG1, NIPAL2,
PRSS8, STK24, CAPN1, TBC1D10A, WDFY2, C19orf33, EIF6, NMRAL2P, ANO9, CWH43, EPS8L2, SACK1C, PUSL1, LAD1, PGM2, COASY, GJB3, CRYBG1, RCC2, MAB21L4, PAK4, HMGCR, LPAR5, CCDC137, ELL3,
MIR205HG, F2RL1, PARD6G, ZDHHC12, ARHGEF19, ADGRF4, KLK8, ACVR1B, RHOV, KLK7, CRYBG2, SACK1H, PHLDB3, GRHL1, KLF5, CLIC3, ELMO3, PGLYRP3, ABTB3, TACSTD2, FERMT1, EHF, CAMSAP3, DTX2, BICDL2,
MPZL3, LY6D, SGPL1, GRB7, SLC61A1, VSIG10L, CELSR1, TTLL12, NMU, MTA2, PROM2, RCOR1, CDH1, NECTIN4, SPPL3, RNPEP, SIRT7, GGT6, PYM1, TMEM134, EVPL, KRT5, C1orf210, SYTL1, SLC27A4,
SACK1B, JUP, PERP, RAB11A, TOP6BL, DSG1-AS1, SULT2B1, GRHL2, SCRIB, ZBTB7C, PTK6, LARGE2, RABGGTA, SPINT1-AS1, ARHGEF5, EFNA4, RHBDL2, CERS3, MARK2, PLA2G3, IL20RB, FUT3, ARF5, AP1M2, ZNF212,
NHSL3, USH1G, WFDC21P, CDCP1, RDH13, FAM135A, ARHGEF35, TMPRSS11F, TTC22, RASSF10, EDAR, TINCR, SMAGP, NCCRP1, RNF222, RELCH, SLURP1, MYCL, IQANK1, VAV3, LTB4R, TP53AIP1, TYSND1, LRBA, RARG,
STX19, BNIPL, CDKN2B, FOXN1, CCDC120, SPINT1, ZNF185, GSDMC, TMEM79, MAL2, LLGL2, RAPGEFL1, NUAK2, GNA15, CRB3, CPA4, GALNT3, CLDN4, ESRP2, SQLE, CTNND1, TECR, HNRNPA1P33, BARX2, LINC02560

Kinase: MAPK13 (mitogen-activated protein kinase 13)
